# Dendritic cell, Lung, Lung adenocarcinoma

Organism: Homo sapiens
Source: CellMarker 2.0
Tissue: Lung
Condition: Lung adenocarcinoma

Marker genes (1):
- CCL17 (C-C motif chemokine ligand 17): experiment (PMID 34764257)

Cell Ontology: CL:0000451
Papers: Deciphering cell lineage specification of human lung adenocarcinoma with single-cell RNA sequencing. Nature communications 2021 (PMID 34764257)
